Organism: Homo sapiens
Source: Human Protein Atlas

Genes (19):
OAT AADAT PSAT1 GPT TAT GOT1 AGXT2 AGXT ABAT GOT1L1 BCAT1 GFPT2 BCAT2 GPT2 KYAT1 KYAT3 AMT GOT2 GFPT1

Gene class: Aminotransferase
